Organism: Homo sapiens
Source: Harmonizome dataset Pathway Commons Protein-Protein Interactions
Set type: interacting protein
Association: protein-protein associations from low-throughput or high-throughput protein-protein interaction data
Measurement: association by data aggregation

Genes (879):
AARS1 ABCD1 ABHD12 ACADS ACLY ACOT8 ACP6 ACSL1 ACSL3 ACSL4 ACTB ACTG1 ACTG2 ACTN1 ACTN2 ACTN3 ACTN4 ADGRF5 ADK AFG3L2 AGO2 AGO3 AGPAT5 AGPS AHCTF1
AHCY AIFM1 AIMP1 AKAP8 AKAP8L ALAD ALB ALDH18A1 ALDH1L2 ALDH2 ALDH3A2 ALG1 ALPI ALYREF ANXA2 AP1B1 AP2B1 AP3B1 APEH APMAP ARCN1 ARFGEF1 ARFGEF2 ARHGAP4 ARHGEF2
ARHGEF7 ARL8A ARL8B ASPH ATAD1 ATAD3A ATAD3B ATAD3C ATG7 ATL3 ATP1A1 ATP1A2 ATP1A3 ATP1A4 ATP1B3 ATP2A1 ATP2A2 ATP2A3 ATP2B1 ATP2B2 ATP2B3 ATP2B4 ATP4A ATP5F1A ATP5F1B
ATP5F1C ATP5F1D ATP5MF ATP5MG ATP5MK ATP5PB ATP5PD ATP5PF ATP5PO ATP6V1A ATP6V1B2 ATP6V1H ATR ATXN10 ATXN2L AUP1 AURKB B3GNT1 BABAM2 BAG2 BAG6 BAX BCAP31 BSG BUB3
BZW1 BZW2 C1QBP C3 CAD CALM1 CAMK2D CAND1 CANX CAP1 CAPN2 CAPRIN1 CAPZA1 CARD9 CARS1 CAT CCDC124 CCDC47 CCDC85C CCDC9 CCNC CCT2 CCT3 CCT5 CCT6A
CCT7 CCT8 CDC37 CDIPT CDK19 CEBPZ CEPT1 CERS1 CHCHD3 CHCHD6 CHI3L1 CHP1 CIP2A CKAP4 CLASP1 CLCC1 CLGN CLNS1A CLPB CLPP CLPTM1 CLPX CLTA CLTC CMSS1
CNOT10 CNOT11 CNOT3 COLGALT1 COMT COPA COPB1 COPB2 COPE COPG1 COPG2 CORO7 COX17 COX4I1 COX5A COX6C COXFA4 CPSF6 CPT1A CPT2 CSDE1 CSE1L CSTF1 CSTF3 CTNNA1
CTNNB1 CTPS1 CTPS2 CUL4A CUL4B CYB5B CYB5R3 CYFIP1 CYFIP2 CYP51A1 CYRIA CYRIB DAD1 DARS1 DCTN2 DDB1 DDOST DDX20 DDX21 DDX39A DDX41 DHCR24 DHRS7 DHRS7B DHX15
DHX30 DHX33 DHX36 DHX9 DICER1 DLST DNAJA1 DNAJA2 DNAJA4 DNAJB12 DNAJB2 DNAJB6 DNAJB8 DNAJC10 DNAJC11 DNAJC7 DNAJC9 DNM1 DNM1L DNM2 DNM3 DOCK8 DPM1 DPYSL2 DYNC1H1
DYNC1I2 DYNC1LI1 DYNC1LI2 E2F3 ECPAS EEF1A1 EEF1B2 EEF1D EEF1G EEF2 EFTUD2 EGFR EIF2S1 EIF3B EIF3D EIF3F EIF3H EIF4A1 EIF4A2 EIF4B EIF4G1 EIF4G3 ELMO2 ELOB ELOC
EMD ENOX2 EPHX1 EPRS1 ERBB2 ERGIC3 ERLIN1 ERLIN2 ERRFI1 ESYT1 ESYT2 EXOC5 FADS1 FAF2 FAM162A FAM186B FANCD2 FANCI FAR1 FASN FBL FDFT1 FKBP8 GALK1 GARS1
GART GCN1 GDPD1 GEMIN4 GFPT1 GFPT2 GID8 GIGYF1 GLUD1 GMPS GNA12 GNA13 GNAI2 GNAI3 GNAL GNAO1 GNAS GNAT3 GNB1 GNB2 GNB3 GNB4 GNL3 GNPAT GOLGA2
GPAM GPAT4 GPD2 GRB2 GRK2 GRK3 GTF3C3 GTF3C5 GTPBP2 HACD3 HADHA HADHB HARS1 HAT1 HAX1 HEATR1 HEATR3 HECTD1 HELLS HLA-C HLTF HM13 HNRNPC HNRNPD HNRNPDL
HNRNPF HNRNPH1 HNRNPH2 HNRNPK HNRNPM HNRNPR HNRNPU HRNR HSD17B12 HSP90AA1 HSP90AA2P HSP90AA4P HSP90AB1 HSP90AB2P HSP90AB4P HSP90B1 HSPA1B HSPA5 HSPA6 HSPA8 HSPA9 HSPBP1 HSPD1 HUWE1 IARS1
IDH1 IDH2 IKBIP IKBKB IKBKG ILF2 ILK ILKAP IMMT IMPA1 IMPDH2 INTS3 INTS5 INTS6 IPO4 IPO5 IPO7 IPO8 IPO9 IRAK1 IRS4 ITGB1 ITGB2 KARS1 KAT2A
KCTD12 KDELR2 KDM1A KHSRP KIF5A KIF5B KIF5C KLC1 KLHDC2 KPNA2 KPNB1 KRT1 KRT14 KRT9 KRTCAP2 KTN1 L3MBTL3 LAMP1 LANCL1 LARS1 LBR LCP1 LETM1 LMAN1 LMAN2
LMBR1 LMNA LPCAT1 LPCAT2 LRPPRC LRRC4 LRRC59 LRRC8C LYPLAL1 M6PR MAD2L1 MAIP1 MAPK1 MARS1 MATR3 MCM2 MCM4 MCM6 MDN1 MED12 MED13 MED13L MED14 MED15 MED16
MED17 MED20 MED23 MED24 MED25 MED26 MED27 MED29 MED4 MED8 MED9 MGST1 MLF2 MLLT11 MMS19 MOGS MON2 MRPS22 MRPS27 MSH2 MSH6 MTA2 MTDH MTX1 MYBBP1A
MYCBP MYH9 MYO1B MYO1C MYO1E MYO1F MYO6 NAP1L1 NAT10 NCAPG NCKAP1L NCLN NCSTN NDN NDUFA13 NDUFA5 NDUFA8 NDUFAF3 NDUFAF4 NDUFS1 NDUFS2 NDUFS3 NDUFS7 NEK9 NIBAN1
NIPSNAP1 NLRX1 NOC2L NOLC1 NOMO1 NOMO3 NONO NOP58 NOTCH3 NPLOC4 NRDC NSDHL NSF NUCLEOLIN NUMA1 NUP205 NUP210 NUP93 NUP98 OGDH OGDHL OLA1 OPLAH OSBPL8 OTOP2
OTULINL OXA1L PABPC1 PABPC3 PABPC4 PAICS PARP1 PCBP1 PCBP2 PCLO PCNA PCYOX1 PDCD6IP PDHA1 PDHB PDIA6 PFKL PFKP PGAM5 PGAP1 PGRMC1 PGRMC2 PHB1 PHB2 PHGDH
PIKFYVE PKDREJ PKP2 PLAA PLIN3 PLOD1 PLS1 PLS3 PMM1 PNKD POLD1 POLDIP2 POLG POLR2A POLR2B POLR2H PPA2 PPP1CA PPP1CB PPP1CC PPP2CA PPP2CB PPP2R1A PPP2R1B PPP2R2A
PPP2R5C PPP6C PPT1 PRKACA PRKACB PRKAG1 PRKAR2A PRKCD PRKDC PRMT1 PRMT5 PRR4 PSMC3 PSMC4 PSMC5 PSMC6 PSMD1 PSMD11 PSMD12 PSMD13 PSMD14 PSMD2 PSMD3 PSMD6 PSMD7
PTCD3 PTGES2 PTK2B PTOV1 PTPN1 PTRH2 PYCR2 QARS RAB10 RAB11A RAB13 RAB14 RAB1B RAB21 RAB2A RAB4A RAB5B RAB5C RAB6A RAB7A RAB8A RAD23A RAD23B RAI14 RANBP1
RANBP9 RARS1 RB1 RBBP4 RBM10 RBSN RCN2 RDH11 RDH13 RFC1 RFC3 RFT1 RHOT1 RHOT2 RNF149 RNH1 RNPEP RPL11 RPL12 RPL13 RPL13A RPL14 RPL15 RPL17 RPL18
RPL19 RPL21 RPL22 RPL23 RPL23A RPL24 RPL26 RPL27 RPL27A RPL29 RPL3 RPL31 RPL35 RPL36 RPL38 RPL4 RPL5 RPL6 RPL7 RPL8 RPLP0 RPLP1 RPLP2 RPN1 RPN2
RPS14 RPS15A RPS18 RPS2 RPS20 RPS26 RPS27 RPS27L RPS28 RPS3 RPS3A RPS4X RPS5 RPS6 RPS6KA1 RPS6KA2 RPS6KA3 RPS9 RPSA RRM1 RTN4 RUVBL1 RUVBL2 S100A14 S100A16
SACM1L SART3 SCAMP3 SCCPDH SCD SCFD1 SCFD2 SCO2 SCYL1 SDF4 SDHA SEC22B SEC23B SEC61A1 SEC61B SEC63 SERBP1 SERPINB8 SERPINH1 SF3A1 SF3B1 SF3B2 SF3B3 SFMBT1 SFXN1
SFXN3 SGPL1 SH3BP1 SHOC2 SKP1 SLC16A1 SLC16A3 SLC1A5 SLC25A1 SLC25A10 SLC25A11 SLC25A12 SLC25A13 SLC25A18 SLC25A24 SLC25A3 SLC25A4 SLC25A5 SLC25A6 SLC27A4 SLC2A1 SLC37A4 SLC39A7 SLC3A2 SLC4A5
SLC7A5 SLC7A9 SLIRP SMARCA1 SMARCB1 SMC1A SMC3 SMC4 SMPD4 SNRPF SP1 SPAG5 SPTBN4 SPTLC1 SPTLC2 SQOR SRP68 SRP72 SRPRA SRPRB SRSF2 SSR1 SSR3 SSR4 ST13
STAT2 STAT3 STAU1 STIP1 STOML2 STT3A STT3B STUB1 STXBP2 SUCLA2 SUMO2 SUN2 SURF4 SV2A SYNCRIP SYNE1 SYNGR1 SYNJ2BP TAB1 TAGLN2 TARBP2 TARS1 TARS2 TBC1D15 TBCD
TCERG1 TCF7L2 TECR TFRC THEM6 TIMM10 TIMM21 TIMM23 TIMM50 TM9SF2 TM9SF4 TMED10 TMED2 TMED9 TMEM109 TMEM161A TMEM205 TMEM33 TMPO TMX1 TNFAIP2 TNIK TNPO1 TNPO2 TNPO3
TNRC6B TNS2 TNXB TOMM22 TOMM70 TOR1A TOR1AIP1 TPP1 TRAFD1 TRAP1 TRIM23 TRIM28 TRIP13 TRRAP TTC1 TTI1 TUBA1B TUBA1C TUBAL3 TUBB TUBB1 TUBB2A TUBB3 TUBB4A TUBB4B
TUBB6 TUBB8 TUFM TXN UBA1 UBA52 UBA7 UBASH3B UBC UBE2C UBE3C UFL1 UNC45A UQCRC1 UQCRC2 USP15 USP7 VAC14 VAMP3 VAPA VAPB VARS1 VAT1 VCP VDAC1
VDAC2 VIM VPS35 WASHC5 WDR77 WRN WRNIP1 XPO1 XPO4 XPO5 XPO7 XPOT XRCC4 XRCC5 XRCC6 YBX1 YME1L1 YWHAB YWHAE YWHAG YWHAQ YWHAZ ZBED4 ZC3H11A ZMPSTE24
ZNF148 ZNF300 ZNG1F ZWILCH

Gene list: DHCR7
7-dehydrocholesterol reductase. This gene encodes an enzyme that removes the C(7-8) double bond in the B ring of sterols and catalyzes the conversion of 7-dehydrocholesterol to cholesterol. This gene is ubiquitously expressed and its transmembrane protein localizes to the endoplasmic reticulum membrane and nuclear outer membrane. Mutations in this gene cause Smith-Lemli-Opitz syndrome (SLOS); a syndrome that is metabolically characterized by reduced serum cholesterol levels and elevated serum 7-dehydrocholesterol levels and phenotypically characterized by mental retardation, facial dysmorphism, syndactyly of second and third toes, and holoprosencephaly in severe cases to minimal physical abnormalities and near-normal intelligence in mild cases. Alternative splicing results in multiple transcript variants that encode the same protein.[provided by RefSeq, Aug 2009] (NCBI Entrez Gene Database, 1717)
Link: http://www.ncbi.nlm.nih.gov/gene/1717
